Phenotype: HSN migration variant
Species: Caenorhabditis elegans
Database: WormBase phenotype annotations
Description: Any variation in the normal anterior movement of the HSN motor neurons from their birthplace in the tail to positions near the middle of the embryo compared to control animals.
Identifier: WBPhenotype:0000470
Parent terms: is a anterior neuron migration defective

Genes whose perturbation gives this phenotype (42):
- pdi-1 (Protein disulfide-isomerase 1): (allele) WBPaper00056420; (RNAi) WBPaper00056420
- nck-1 (NCK (Non-Catalytic region of tyrosine Kinase) adaptor protein family): (allele) WBPaper00038275
- cam-1 (Tyrosine-protein kinase receptor cam-1): (allele) WBPaper00006269
- F55A8.7: (allele) WBPaper00001105
- mig-1 (Frizzled-4): (allele) WBPaper00001105
- ham-1 (Stork-head box protein ham-1): (allele) WBPaper00001105
- unc-71 (Disintegrin and metalloproteinase domain-containing protein unc-71): (allele) WBPaper00001105
- mig-10 (Abnormal cell migration protein 10): (allele) WBPaper00001105
- ham-2 (Zinc finger protein ham-2): (allele) WBPaper00001105
- catp-8 (putative manganese-transporting ATPase catp-8): (allele) WBPaper00061583
- mig-2 (Ras-related C3 botulinum toxin substrate 1;Signal recognition particle protein): (allele) WBPaper00001105
- egl-43 (Zinc finger protein egl-43): (allele) WBPaper00001105
- sdn-1 (Syndecan;putative syndecan): (allele) WBPaper00026825
- mig-14 (Protein wntless homolog): (allele) WBPaper00031356
- ham-3 (SWI/SNF chromatin-remodeling accessory subunit 1): (allele) WBPaper00001105
- egl-46 (Transcription factor egl-46): (allele) WBPaper00001105
- egl-18 (Putative transcription factor egl-18): (allele) WBPaper00001105
- madd-2 (E3 ubiquitin-protein ligase TRIM9): (allele) WBPaper00038152
- mml-1 (BHLH domain-containing protein;Protein WBSCR14 homolog): (allele) WBPaper00062075
- egl-44 (TEA domain-containing protein;Transcription enhancer factor-like protein egl-44): (allele) WBPaper00001105
- cwn-1 (Protein Wnt-1): (allele) WBPaper00027140
- cfz-2 (Frizzled-2): (allele) WBPaper00026706
- egl-5 (Homeobox protein egl-5): (allele) WBPaper00001105
- egl-27 (Egg-laying defective protein 27;GATA-type domain-containing protein): (allele) WBPaper00001105
- unc-40 (Netrin receptor unc-40): (allele) WBPaper00038152
- pst-1 (Adenosine 3'-phospho 5'-phosphosulfate transporter 1): (allele) WBPaper00035477
- vps-35 (Vacuolar protein sorting-associated protein 35): (allele) WBPaper00031356
- vab-8 (Kinesin-like protein vab-8): (allele) WBPaper00024898
- unc-73 (CRAL-TRIO domain-containing protein;DH domain-containing protein;Rho guanine nucleotide exchange factor 26;Triple functional domain protein): (allele) WBPaper00001105
- hst-2 (Heparan sulfate 2-O-sulfotransferase hst-2): (allele) WBPaper00006471
- egl-20 (Protein Wnt): (allele) WBPaper00001105; (allele) WBPaper00002582
- dpy-23 (AP-2 complex subunit mu): (allele) WBPaper00031356
- mom-5 (Protein mom-5): (allele) WBPaper00026706
- spat-3 (E3 ubiquitin-protein ligase RING2 homolog spat-3): (allele) WBPaper00053651
- mig-12: (allele) WBPaper00001105
- lin-17 (Frizzled-4): (allele) WBPaper00024898
- R06B9.7: (allele) WBPaper00031356
- slt-1 (Slit homolog 1 protein): (allele) WBPaper00038152
- unc-6 (Netrin unc-6): (allele) WBPaper00038152
- vps-26 (Vacuolar protein sorting-associated protein 26): (allele) WB:WBVar00250513
- snx-3 (Sorting nexin-3): (allele) WBPaper00040324
- C08C3.7 (ncRNA): (allele) WBPaper00001105
